Cell type: Myofibroblast, Subcutaneous adipose tissue
Species: Mus musculus
Database: CellMarker 2.0
Cell Ontology: CL:0000186
Papers: Antimicrobial production by perifollicular dermal preadipocytes is essential to the pathophysiology of acne. Science translational medicine 2022 (PMID 35171653)
Tissue: Subcutaneous adipose tissue
Condition: normal

Marker genes (5):
- Adipoq (adiponectin, C1Q and collagen domain containing): review (PMID 35171653)
- Camp (cathelicidin antimicrobial peptide): review (PMID 35171653)
- Cebpa (CCAAT/enhancer binding protein alpha): review (PMID 35171653)
- Cebpb (CCAAT/enhancer binding protein beta): review (PMID 35171653)
- PREF1: review (PMID 35171653)
